CTSO
Homo sapiens, miEAA, NPInter mature

microRNAs (18):
hsa-miR-205-3p, hsa-miR-181d-5p, hsa-miR-597-5p, hsa-miR-410-3p, hsa-miR-29c-3p, hsa-miR-2113, hsa-miR-767-3p, hsa-miR-122-3p, hsa-miR-500a-3p, hsa-miR-3137, hsa-miR-29b-2-5p, hsa-miR-942-5p, hsa-miR-626, hsa-miR-668-3p, hsa-miR-555, hsa-miR-2054, hsa-miR-142-3p, hsa-miR-29a-3p
